Organism: Caenorhabditis elegans
Source: Alliance of Genome Resources disease annotations
Evidence codes: IEA electronic annotation

Associated genes (2):
- hxk-1 (Phosphotransferase): implicated via orthology, IEA based on GCK (Hsa), Gck (Mmu)
- hxk-3 (Phosphotransferase): implicated via orthology, IEA based on GCK (Hsa), Gck (Mmu)

Disease: familial hyperinsulinemic hypoglycemia 3
A hyperinsulinemic hypoglycemia characterized by autosomal dominant inheritance of a reduced threshold for insulin release and hypoglycemia induced by fasting or protein rich meals that has material basis in activating mutations in the GCK gene on chromosome 7p13.
Identifier: DOID:0070216
Synonyms: HHF3; hyperinsulinemic hypoglycemia due to glucokinase deficiency; hyperinsulinism due to glucokinase deficiency
Parent terms: is a autosomal dominant disease; is a hyperinsulinemic hypoglycemia
